Relations of Homo sapiens MKX in curated interaction databases, through Pathway Commons

MKX interacts with CNP (IntAct/BioGRID) [PMID 30833792]; ELAVL1 (BioGRID) [PMID 19322201]; GTF2A1 (BioGRID) [PMID 19235719]; GTF2B (BioGRID) [PMID 19235719]; HDAC1 (BioGRID) [PMID 19235719]; HSH2D (IntAct/BioGRID) [PMID 30833792]; HSP90AA1 (BioGRID) [PMID 22939624]; HSP90AB1 (IntAct) [PMID 22939624]; RAB34 (IntAct/BioGRID) [PMID 30021884]; SIN3A (BioGRID) [PMID 19235719]; TBL1X (IntAct/BioGRID) [PMID 28514442, 33961781]; TBL1XR1 (IntAct/BioGRID) [PMID 28514442, 33961781]; TBP (BioGRID) [PMID 19235719]; VIRMA (BioGRID) [PMID 29507755].